Gene set: TG(22:5(4Z,7Z,10Z,13Z,16Z)/18:1(11Z)/18:3(9Z,12Z,15Z))
Species: Homo sapiens
Database: Harmonizome dataset HMDB Metabolites of Enzymes
Link: http://www.hmdb.ca/metabolites/HMDB54982
Set type: metabolite
Association: protein-metabolite associations by manual literature curation
Measurement: association by literature curation

Genes (34):
- APOA1 (apolipoprotein A1)
- APOA4 (apolipoprotein A4)
- APOA5 (apolipoprotein A5)
- APOB (apolipoprotein B)
- APOC3 (apolipoprotein C3)
- APOE (apolipoprotein E)
- CD36 (CD36 molecule (CD36 blood group))
- CEL (carboxyl ester lipase)
- CES1 (carboxylesterase 1)
- CETP (cholesteryl ester transfer protein)
- CPT1A (carnitine palmitoyltransferase 1A)
- CPT1B (carnitine palmitoyltransferase 1B)
- CPT2 (carnitine palmitoyltransferase 2)
- DGAT1 (diacylglycerol O-acyltransferase 1)
- DGAT2 (diacylglycerol O-acyltransferase 2)
- LIPA (lipase A, lysosomal acid type)
- LIPC (lipase C, hepatic type)
- LIPE (lipase E, hormone sensitive type)
- LIPF (lipase F, gastric type)
- LIPG (lipase G, endothelial type)
- LPL (lipoprotein lipase)
- MGLL (monoglyceride lipase)
- MOGAT1 (monoacylglycerol O-acyltransferase 1)
- MOGAT2 (monoacylglycerol O-acyltransferase 2)
- MOGAT3 (monoacylglycerol O-acyltransferase 3)
- MTTP (microsomal triglyceride transfer protein)
- P4HB (prolyl 4-hydroxylase subunit beta)
- PLB1 (phospholipase B1)
- PNLIP (pancreatic lipase)
- PNLIPRP1 (pancreatic lipase related protein 1)
- PNLIPRP2 (pancreatic lipase related protein 2 (gene/pseudogene))
- PNPLA3 (patatin like domain 3, 1-acylglycerol-3-phosphate O-acyltransferase)
- PNPLA4 (patatin like domain 4, phospholipase and triacylglycerol lipase)
- SLC27A1 (solute carrier family 27 member 1)
